Organism: Homo sapiens
Source: Harmonizome dataset GO Biological Process Annotations 2025
Set type: biological process
Association: gene-biological process associations from curated gene annotations
Measurement: association by literature curation

Genes (11):
PLA2G10, NFKB1, PLIN5, APOB, LPL, HILPDA, IKBKE, C3, VSTM2A, C1D, ZC3H12A

Gene set: positive regulation of lipid localization
Link: http://amigo.geneontology.org/amigo/term/GO:1905954
